Linear porokeratosis
Homo sapiens, Enrichr library Rare Diseases AutoRIF ARCHS4 Predictions

Set type: genes associated with a disease
Resource: https://amp.pharm.mssm.edu/geneshot/

Genes (200):
SUPT6H, STRN, SPINK5, PHRF1, ADGRF4, KRT6C, KLK5, LCE2D, FURIN, COL17A1, HDLBP, FERMT1, DSP, CRCT1, KRT14, KRT6A, ZNF750, DMKN, SERPINB12, NOP9, KRT1, PGLYRP3, SPRR2B, LIMA1, SPRR2E,
AHNAK2, GRHL3, LCE1A, KPRP, CRYBG2, TMBIM1, SFN, CSTA, LCE1F, KRT16, LMNB2, KRTDAP, GPR87, GJB2, CALML5, INCENP, CNOT1, LY6D, SACK1B, SLC39A14, MYO1B, LCE2A, SLC7A1, KRT6B, UPF1,
CDH3, LAMC2, SPRR2A, LCE3D, AHCY, ALOX12B, LCE1C, LCE1E, SNX33, FLNB, IRF6, PI3, STK24, SEC61A1, SACK1H, TNS4, ALOXE3, RCC2, DEFB4A, LY6G6C, LYPD3, CYFIP1, PTHLH, SPRR2G, SURF4,
SERPINB13, FGFBP1, RP1-20N18.10, IFFO2, KRT5, PKP1, IPO7, NCCRP1, SERPINB5, LAMA3, CERS3, CNOT12, LCE2C, ETF1, TJP2, IL36RN, DSG1, DSC3, LAMP1, S100A7, PDIA6, PPARD, PGLYRP4, CWH43, GJB6,
PERP, DSC1, TP63, CDSN, VCP, NOP14, A2ML1, SLC10A6, KPLCE, SLC38A2, CAPNS2, WFDC5, EIF3B, LAMB3, HAS3, LCE2B, LGALS7B, TMEM63B, PIP5K1A, DSC2, SOWAHC, GCN1, TACSTD2, PPIF, PTBP1,
RARG, KRT75, ARHGEF5, ANXA8L1, SH3PXD2A, KLK7, SPRR1B, MICALL1, ABCA12, HK2, LGALS7, S100A7A, PPL, LCE1B, PNLIPRP3, CALML3, GJB4, SLC12A4, ASPRV1, GJB3, PI4K2A, DSG3, S100A14, MOGS, CLUH,
PI4K2B, NIPAL4, IVL, MYO1E, NDRG1, CLDN1, SPRR1A, SERPINA12, LRRC8A, TGM1, PKP3, SLURP1, GJB5, SERINC2, KRT10, ZDHHC5, IL36G, UBE3C, RAD23B, DUSP7, LORICRIN, ITPKC, LCE6A, ABCC1, GANAB,
NECTIN1, CASP14, ADIPOR2, EIF4G1, LRRC59, KRT17, FLG2, BPIFC, FAT2, SBSN, IL20RB, CLCA2, CTC-518B2.8, TRIM29, SPRR2D, SACK1G, LAD1, KCTD11, MINK1, FLG, JUP, HR, SDC1, ANXA8, AJUBA
